Organism: Homo sapiens
Source: Enrichr library Virus-Host PPI P-HIPSTer 2020
Set type: human proteins that interact, or are predicted to interact, with a virus or viral protein
Resource: http://phipster.org/

Genes (36):
APP, ATM, BAG3, BRCA1, CD55, CD8A, CDK2, CUL1, CUL3, CXADR, CYC1, EGFR, ELAVL1, ESR1, GRB2, GSK3B, HDAC1, HSPA4, ING2, MSN, NPM1, RAD23B, SFN, STAT3, TAP2,
TERF2, TP53, TRIB3, UBC, UBD, YWHAB, YWHAE, YWHAG, YWHAH, YWHAQ, YWHAZ

Gene list: Echovirus E15 3D
